# polyadenylation-dependent ncRNA catabolic process

Organism: Nakaseomyces glabratus CBS 138
Source: Gene Ontology annotations
Aspect: biological process
Evidence codes: IEA electronic annotation

The chemical reactions and pathways resulting in the breakdown of a noncoding RNA (ncRNA) molecule, initiated by the enzymatic addition of a sequence of adenylyl residues (polyadenylation) at the 3' end the target ncRNA.

Genes annotated directly (1):
- CAGL0M03751g: acts upstream of or within, IEA

Identifier: GO:0043634
Parent terms: is a polyadenylation-dependent RNA catabolic process
